ribonucleoside binding
Caenorhabditis elegans, Gene Ontology annotations

Binding to a ribonucleoside, a compound consisting of a purine or pyrimidine nitrogenous base linked to ribose.

Identifier: GO:0032549
Parent terms: is a nucleoside binding
Aspect: molecular function
Evidence codes: IEA electronic annotation

Genes annotated directly (3):
- rpb-2 (DNA-directed RNA polymerase II subunit RPB2): enables, IEA
- rpc-2 (DNA-directed RNA polymerase subunit beta): enables, IEA
- rpoa-2 (DNA-directed RNA polymerase I subunit RPA2 homolog): enables, IEA
